2-amino-3,8-dimethylimidazo(4,5-f)quinoxaline
Homo sapiens, Harmonizome dataset CTD Gene-Chemical Interactions

Link: http://ctdbase.org/detail.go?type=chem&acc=C036990
Set type: chemical
Association: gene-chemical associations by manual literature curation
Measurement: association by literature curation

Genes (23):
ABCG2, ARNT, BCL2, CASP3, CDKN1A, CEBPB, CYP1A2, CYP1B1, EPS8L3, ESR1, GSTM1, GSTP1, GSTT1, HPRT1, HRAS, KRAS, LTF, NAT2, OAT, POR, PTGS1, PTGS2, TP53
